# regulation of developmental process

Organism: Xenopus tropicalis
Source: Gene Ontology annotations
Aspect: biological process
Further genes annotated only to more specific terms: 397
Evidence codes: IEA electronic annotation; ISS sequence or structural similarity

Any process that modulates the frequency, rate or extent of development, the biological process whose specific outcome is the progression of a multicellular organism over time from an initial condition (e.g. a zygote, or a young adult) to a later condition (e.g. a multicellular animal or an aged adult).

Genes annotated directly (1):
- tbx1 (T-box 1): acts upstream of or within, ISS

Genes annotated directly: acts upstream of or within, IEA (19):
acvr1 ccn1l fat4 fgf3 hif1an lmo4 lmo4.2 LOC100491133 LOC100491469 LOC101733045 lrrk2 nf1 notch1 notch2 notch3 notch4 shh sirt1 vps35

Identifier: GO:0050793
Parent terms: is a regulation of biological process
Regulates: regulates developmental process
Child terms with annotated genes: regulation of cell fate commitment (2); regulation of anatomical structure morphogenesis (120); regulation of cell differentiation (219); regulation of epidermis development (7); regulation of muscle organ development (6); regulation of developmental growth (18); regulation of dendrite development (13); negative regulation of developmental process (90); positive regulation of developmental process (144); regulation of dendritic spine development (8); regulation of neural retina development (1); regulation of neuron projection regeneration (1); regulation of muscle tissue development (5); regulation of retina development in camera-type eye (1); regulation of cell fate determination (1); regulation of multicellular organismal development (178); regulation of stem cell population maintenance (4)
